Organism: Dictyostelium discoideum
Source: Gene Ontology annotations
Aspect: biological process
Evidence codes: IDA direct assay; IMP mutant phenotype

Genes annotated directly (2):
- modA (alpha-glucosidase II): acts upstream of or within, IMP PMID:2505671
- agtA (UDP-Gal:fucoside alpha3-galactosyltransferase): involved in, IDA (has input fpaA; has input UniProtKB:Q557E4) PMID:16495217

Further genes annotated to more specific terms (195):
DG1039, DDB_G0288345, DDB_G0276527, culE, uae1, DDB_G0278765, uba5, anapc5, nedd8l2, DDB_G0286289, ubpA, DDB_G0280457, mip1-1, nedd8, ube1c, DDB_G0280089, DDB_G0283667, DDB_G0292290, DDB_G0281181, DDB_G0284381, DDB_G0269646, DDB_G0283939, adprt1A, ufc1, DDB_G0281777,
DDB_G0284599, pARTg, ubqG, CSN1, DDB_G0274207, ercc8, anapc6, DDB_G0283193, DDB_G0291199, anapc10, DDB_G0292744, culA, DDB_G0281595, rad18, yod1, DDB_G0282441, CSN8, DDB_G0271726, ube2n, DDB_G0268546, cdc20, fpaB-2, DDB_G0272196, cand1, DDB_G0282463,
DDB_G0288381, DDB_G0277075, anapc8, DDB_G0276047, ubqB, usp14, DDB_G0287153, DDB_G0281183, DDB_G0280347, DDB_G0270130, sae1, DDB_G0274795, usp40, ube2w, DDB_G0277047, DDB_G0292128, DDB_G0267886, DDB_G0274827, cnrK, anapc1, rbx1, ube2c, DDB_G0293212, culB, DDB_G0282161,
DDB_G0275415, DDB_G0294380, DDB_G0277577, DDB_G0282185, DDB_G0272202, DDB_G0270014, DDB_G0269486, ubc9, DDB_G0286511, ubqO, ubqC, DDB_G0282947, repE, ube2s, culC, cdh1, DDB_G0278049, DDB_G0292046, ubcB, DDB_G0271956, ubqJ, DDB_G0274743, med8, pex12, ctu2,
DDB_G0288697, atg7, nosA, DDB_G0270416, fpaA, ubqH, anapc2, DDB_G0285333, nae1, DDB_G0287799, ube2m, DDB_G0287221, DDB_G0288683, DDB_G0288093, DDB_G0281833, senp8, usp39, anapc11, pex4, DDB_G0271798, DDB_G0282391, DDB_G0284325, ube3a, ube2v, DDB_G0278075,
anapc7, DDB_G0281929, ubqD, prp19, DDB_G0280091, pex2, usp12, mip1-2, DDB_G0275145, DDB_G0279003, DDB_G0281657, DDB_G0291011, ufm1, DDB_G0281369, rad6, fpaB-1, DDB_G0283475, cblA-2, DDB_G0270200, anapc3, DDB_G0290547, nedd8l1, uch2, DDB_G0285063, ubpB,
rbrA, DDB_G0268162, DDB_G0273381, tssc1, DDB_G0283737, ubr7, bre1, DDB_G0287859, CSN2, wdr24, DDB_G0283893, DDB_G0291612, DDB_G0288473, ubqI, DDB_G0289341, adprt1B, ubqN, DDB_G0275171, ubqF, cblA-1, cdc26, DDB_G0273643, DDB_G0289557, DDB_G0268872, DDB_G0279263,
DDB_G0292642, DDB_G0287171, DDB_G0280603, rnf160, pex10, DDB_G0278981, uba2, ppil2, ubqA, anapc4, DDB_G0283425, DDB_G0285763, DDB_G0271348, CSN6, ctu1, CSN7, usp7, culD, DDB_G0275581, DDB_G0276815

GO term: post-translational protein modification
The process of covalently altering one or more amino acids in a protein after the protein has been completely translated and released from the ribosome.
Identifier: GO:0043687
Synonyms: post-translational amino acid modification; post-translational modification; posttranslational amino acid modification; posttranslational modification; posttranslational protein modification; PTM
Parent terms: is a protein modification process
Child terms with annotated genes: protein poly-ADP-ribosylation (2); protein modification by small protein conjugation or removal (193)
